Transcription factor: ZFP28 (ZFP28 zinc finger protein)
Species: Homo sapiens
Database: ChEA3 tissue library, skin
Content: genes co-expressed with the factor in samples of this tissue

Co-expressed genes (300):
EIF4EBP1P1, CTD-2533K21.1, CTA-292E10.7, API5P2, MRPL35P1, GLUD1P6, RP11-298A10.1, AP000351.3, RP11-501C14.7, RP11-510N19.2, GPAA1P1, PRR13P1, CH17-39B16.5, RP3-525L6.2, NDUFB1P2, ZNHIT1P1, RPEP4, HSPD1P18, GCK, EXOSC3P1, AKIRIN1P2, CTD-3107M8.1, SFTA3, RDH10, FCF1P1,
KRT18P47, MTND6P32, AC073410.1, TMSB10P2, FIGN, KATNBL1P6, ANAPC4, CTD-2021A8.2, AC021021.1, RP11-804H8.5, PYY, CTD-2207L17.1, ZNF542P, RP11-182I10.1, PPP1R17, GAPDHP45, RPL21P38, TLR6, ELOCP21, RP4-654H19.2, RPS23P5, RP11-532F6.2, MRE11P1, AC009238.6, RP11-631M6.3,
PCDHB18P, RGS22, CCDC146, WDR11, RP11-886H22.1, ARID2, TPT1P3, ANKDD1B, APAF1, CFL1P5, AP002381.2, TRIM61, RP11-90P5.1, HMGB1P30, RP4-631H13.6, FTLP4, ZNF223, RP4-733B9.1, CTAGE15, ADAT2, RP11-1396O13.1, RPL21P32, TMEM184C, OR8R1P, RP11-402J6.3,
FKBP1AP3, CNOT7, RP1-164F3.8, ENKUR, FBXO3, AC079807.1, TUBGCP4, CCNT1, MRPS36P4, RPL5P13, PIH1D2, DRC5, BBS2, ZUP1, AC083875.2, CD2AP, BRAP, AC006461.2, POLK, DNAJC19P9, CENPUP2, GPR162, RPEL1, GSDMB, NME8,
MAP3K19, CXCL17, RASSF9, RPL29P3, SLC10A7, MMAA, DNAH9, HIGD2B, HMGB1P23, KRT18P68, AKAP14, PRDX3P4, TUBA4B, RP11-715G15.2, CYP2C8, RP11-366M4.11, PTRH2, RP4-682C21.2, SPAG6, CYP2B7P, SLC34A2, OR5P1P, OR7E155P, PRELID3BP5, ZDHHC20P3,
MTCO1P21, ANKRD66, RP3-382I10.2, UQCRFS1P3, NANOGP4, RNF139, NCAPGP2, TVP23B, DNAI4, DRC1, AC018641.7, MID1, MSL2, SRSF9P1, NUS1P2, SFTPA1, SAXO2, KIR2DL4, RP11-141C7.3, RNFT1P2, RP11-794P6.2, CDHR3, DNAAF1, OR52H2P, AC003989.3,
DSCAML1, AC114812.9, RAB3GAP1, CYCSP38, EGFEM1P, LRRC18, TPT1P1, SLC25A12, WDR49, TMEM50B, CFAP206, KCTD18, PTPRO, OR4C4P, SMIM10L2B, SGPP1, RPL7L1P12, C1orf87, RP11-129G17.2, RP11-550I15.1, OR7E37P, DNAH6, RP4-735N21.1, TCP11X2, MED21,
CCDC180, OR10D1P, TCP11X1, WFDC6, AC006116.27, AL662852.1, AL929561.1, BX248413.1, CR388407.1, CR547123.1, CR933783.1, CFAP99, RP11-434C1.6, MUC4, RP11-368P15.1, CP, CA10, C11orf16, WDR38, STOML3, NUTM2F, AQP4, CCDC187, LRGUK, AP000687.1,
ENO4, CFAP47, CFAP77, NCOA7, CTD-2021A8.3, CIBAR2, PLEKHG7, CFAP58, RP11-433P17.1, ZNF540, RP11-366L18.1, SPCS2P3, ZSCAN5DP, PTP4A1, BCAS2P2, OR52B4, TTC21B, OR7E36P, SPOPL, RPL23AP87, MANSC1, ARL13B, OR7E24, GOLGA6L4, POU5F2,
HNRNPDP1, COL4A3, SCGB3A1, TMEM106B, KLHL28, SLAIN2, RAB5CP1, RPL7P32, SLC38A2, EEF1DP2, RP1-130L23.1, CFAP91, FAM81B, VWA3B, CTD-2372A4.1, LMBRD2, ECT2L, AC073464.11, THAP12P7, PPP2R5E, SERPINI2, CIMIP2B, RP11-748H22.2, CFAP97, ZDHHC11B,
AFG3L1P, KLHL15, DIP2C-AS1, PTPRT, PA2G4P4, KB-1562D12.3, MORN5, RSPH1, RHOXF2, PTPN20, SGMS2, MAPK6P3, PLEKHS1, MYO6, FHIP2A, INO80D, SPAG17, SLC5A7, ERICH3, OR2D3, MS4A15, REST, COQ10A, PJA2, SLC25A6P1,
PHLPP2, FBXO25, RRN3, GTF2IP1, ZNF44, LNX2, MAX, DLG1, RP11-468N14.11, KIF21A, GTF2A1, PLGLB1, HMGB3P7, RHOXF1, CLXN, TSTD2, ZNF480, BRWD3, PPP1R36, RASSF6, SH3D19, RAB18, SPEF2, DRC7, CCDC39
